spermatogenic failure 84
Homo sapiens, Alliance of Genome Resources disease annotations

A spermatogenic failure characterized by multiple morphologic abnormalities of the sperm flagella, resulting in severely reduced motility, that has material basis in homozygous or compound heterozygous mutation in the CFAP61 gene on chromosome 20p11.23.

Identifier: DOID:0070583
Synonyms: SPGF84
Parent terms: is a autosomal recessive disease; is a spermatogenic failure
Evidence codes: IAGP association of genotype and phenotype

Associated genes (1):
- CFAP61 (cilia and flagella associated protein 61): implicated, IAGP
